Organism: Mus musculus
Source: miEAA, GO Annotations indirect mature

microRNAs (4):
- mmu-miR-19b-3p
- mmu-miR-24-3p
- mmu-miR-324-3p
- mmu-miR-301b-3p

microRNA set: dopamine binding (GO:0035240)
